Organism: Mus musculus
Source: Enrichr library CellMarker 2024
Set type: marker genes of a cell type
Resource: http://bio-bigdata.hrbmu.edu.cn/CellMarker/

Genes (10):
Ccna2, Drd5, Htr2a, Lct, Mapk4, Mmp17, Neurod6, Nhlh1, Oxtr, Trhr

Gene list: Rheaume Et al.Nat Commun.31 Retina Mouse
